# retinoic acid receptor signaling pathway

Organism: Sus scrofa
Source: Gene Ontology annotations
Aspect: biological process
Evidence codes: IBA biological aspect of ancestor; IDA direct assay; IEA electronic annotation

A nuclear receptor-mediated signaling pathway initiated by a retinoic acid binding to an intracellular receptor of the nuclear receptor protein family, and ending with regulation of a downstream cellular process, e.g. transcription.

Genes annotated directly (3):
- RARA (retinoic acid receptor alpha): involved in, IEA; IBA
- RXRA (retinoid X receptor alpha): involved in, IBA; IEA
- PPARG (peroxisome proliferator activated receptor gamma): involved in, IDA PMID:16239304

Genes annotated directly: involved in, IEA (7):
- ESRRG (estrogen related receptor gamma)
- NCOA3 (nuclear receptor coactivator 3)
- PTF1A (pancreas associated transcription factor 1a)
- RARB (retinoic acid receptor beta)
- RARG (retinoic acid receptor gamma)
- SNW1 (SNW domain containing 1)
- VDR (vitamin D receptor)

Genes annotated directly: involved in, IBA (4):
THRB RXRB RXRG THRA

Identifier: GO:0048384
Synonyms: nuclear receptor-mediated retinoic acid signaling pathway; RAR signaling pathway; retinoic acid receptor signalling pathway
Parent terms: is a hormone-mediated signaling pathway; is a nuclear receptor-mediated signaling pathway
